Organism: Drosophila melanogaster
Source: FlyEnrichr library GO Biological Process 2018
Set type: genes annotated to a Gene Ontology biological process

Genes (12):
- mino (minotaur)
- LPCAT (Lysophosphatidylcholine acyltransferase)
- Idi (Isopentenyl-diphosphate delta isomerase)
- Fitm (Fat storage inducing transmembrane protein)
- SMSr (Sphingomyelin synthase related)
- Dolk (Dolichol kinase)
- norpA (no receptor potential A)
- CLS (Cardiolipin synthase)
- ND-ACP (NADH dehydrogenase (ubiquinone) acyl carrier protein)
- Fpps (Farnesyl pyrophosphate synthase)
- Alg7 (Alg7 dolichyl-phosphate N-acetylglucosaminephosphotransferase)
- Gnpat (Glyceronephosphate O-acyltransferase)

Gene set: phospholipid biosynthetic process (GO:0008654)
